Gangrene
Homo sapiens, Harmonizome dataset DisGeNET Gene-Disease Associations

A serious and potentially life-threatening condition that arises when a considerable mass of body tissue dies (necrosis). (Human Phenotype Ontology, HP_0100758)

Link: https://www.disgenet.org/browser/0/1/0/C0017086
Set type: disease
Association: gene-disease associations curated from genetic association studies
Measurement: genetic association by data aggregation from genome-wide association and other genetic association studies

Genes (67):
HLA-B IL10 TNFRSF1B MBL2 TLR4 STAT3 TBL1XR1 PROC ALB CD28 UBAC2 BCOR PADI4 SDR9C7 PRTN3 MLX F5 NUMA1 LIPN CRP ZBTB16 PLA2G15 PTPN22 CTLA4 PRKAR1A
ACSS2 KLRC4 MEFV IGF1 ALOX12B ALOXE3 ACCS IFI16 IL6 C4A ABCA12 TGM1 PML SULT2B1 SERPINE1 STAT5B AGXT NPM1 RARA ERAP1 CD14 ACE FAS PROS1 IRF2BP2
PLAU ACR STAT4 HLA-DPA1 IL12B VEGFA CYP4F22 HLA-DPB1 IFT122 KIF11 IL23R NIPAL4 DHX40 NABP1 FIP1L1 CCR1 IL12A
